# LIDOCAINE

Organism: Homo sapiens
Source: DGIdb

Targets (16):
- SCN9A (sodium voltage-gated channel alpha subunit 9): blocker; ChEMBL, TEND, TdgClinicalTrial
- CYP3A4 (cytochrome P450 family 3 subfamily A member 4): NCI, PharmGKB
- SCN4A (sodium voltage-gated channel alpha subunit 4): blocker; ChEMBL
- SCN11A (sodium voltage-gated channel alpha subunit 11): blocker; ChEMBL, TTD
- BDNF (brain derived neurotrophic factor): NCI
- SCN5A (sodium voltage-gated channel alpha subunit 5): blocker; ChEMBL, GuideToPharmacology, PharmGKB, TEND, TdgClinicalTrial
- SCN1A (sodium voltage-gated channel alpha subunit 1): blocker; ChEMBL
- G6PD (glucose-6-phosphate dehydrogenase): FDA
- SLC1A1 (solute carrier family 1 member 1): NCI
- SCN7A (sodium voltage-gated channel alpha subunit 7): blocker; ChEMBL
- EGFR (epidermal growth factor receptor): TdgClinicalTrial
- SCN10A (sodium voltage-gated channel alpha subunit 10): blocker; ChEMBL, TEND, TdgClinicalTrial
- SCN8A (sodium voltage-gated channel alpha subunit 8): blocker; ChEMBL
- SCN3A (sodium voltage-gated channel alpha subunit 3): blocker; ChEMBL
- SCN2A (sodium voltage-gated channel alpha subunit 2): blocker; ChEMBL
- MPO (myeloperoxidase): NCI
